Organism: Homo sapiens
Source: miEAA, GO Annotations indirect mature

microRNAs (164):
hsa-miR-1-5p, hsa-miR-101-3p, hsa-miR-106a-3p, hsa-miR-106a-5p, hsa-miR-106b-5p, hsa-miR-122-5p, hsa-miR-1231, hsa-miR-124-3p, hsa-miR-1267, hsa-miR-1275, hsa-miR-128-3p, hsa-miR-129-5p, hsa-miR-1296-3p, hsa-miR-130a-3p, hsa-miR-130b-3p, hsa-miR-135a-3p, hsa-miR-142-5p, hsa-miR-143-5p, hsa-miR-148a-3p, hsa-miR-148b-3p, hsa-miR-149-3p, hsa-miR-152-3p, hsa-miR-153-3p, hsa-miR-16-2-3p, hsa-miR-17-5p,
hsa-miR-18a-5p, hsa-miR-18b-5p, hsa-miR-195-3p, hsa-miR-19a-3p, hsa-miR-204-3p, hsa-miR-20a-5p, hsa-miR-20b-5p, hsa-miR-2110, hsa-miR-2114-5p, hsa-miR-24-3p, hsa-miR-27a-3p, hsa-miR-301a-3p, hsa-miR-301b-3p, hsa-miR-302c-3p, hsa-miR-3120-5p, hsa-miR-3125, hsa-miR-3126-5p, hsa-miR-3135b, hsa-miR-3150a-3p, hsa-miR-3184-5p, hsa-miR-3189-3p, hsa-miR-3192-5p, hsa-miR-335-3p, hsa-miR-340-5p, hsa-miR-342-5p,
hsa-miR-3609, hsa-miR-3650, hsa-miR-3652, hsa-miR-3666, hsa-miR-367-5p, hsa-miR-3680-3p, hsa-miR-376c-3p, hsa-miR-3916, hsa-miR-423-5p, hsa-miR-4282, hsa-miR-4283, hsa-miR-4295, hsa-miR-4314, hsa-miR-4423-5p, hsa-miR-4430, hsa-miR-4437, hsa-miR-4446-5p, hsa-miR-4447, hsa-miR-4450, hsa-miR-4472, hsa-miR-448, hsa-miR-4481, hsa-miR-450a-2-3p, hsa-miR-450b-5p, hsa-miR-4510,
hsa-miR-4525, hsa-miR-454-3p, hsa-miR-4635, hsa-miR-4646-5p, hsa-miR-4651, hsa-miR-4663, hsa-miR-4664-5p, hsa-miR-4665-5p, hsa-miR-4723-5p, hsa-miR-4728-3p, hsa-miR-4728-5p, hsa-miR-4735-3p, hsa-miR-4745-5p, hsa-miR-4772-5p, hsa-miR-4780, hsa-miR-4795-5p, hsa-miR-4796-3p, hsa-miR-485-3p, hsa-miR-5003-3p, hsa-miR-5010-5p, hsa-miR-504-3p, hsa-miR-507, hsa-miR-5088-5p, hsa-miR-519a-3p, hsa-miR-519b-3p,
hsa-miR-519c-3p, hsa-miR-519d-3p, hsa-miR-520f-3p, hsa-miR-526b-3p, hsa-miR-526b-5p, hsa-miR-539-3p, hsa-miR-548ah-5p, hsa-miR-548m, hsa-miR-548n, hsa-miR-557, hsa-miR-5584-5p, hsa-miR-5586-3p, hsa-miR-5590-3p, hsa-miR-5698, hsa-miR-608, hsa-miR-6083, hsa-miR-6085, hsa-miR-6127, hsa-miR-6129, hsa-miR-6130, hsa-miR-6133, hsa-miR-619-5p, hsa-miR-623, hsa-miR-625-5p, hsa-miR-6499-3p,
hsa-miR-6501-5p, hsa-miR-6504-3p, hsa-miR-6506-5p, hsa-miR-664a-3p, hsa-miR-6737-5p, hsa-miR-6742-5p, hsa-miR-6747-5p, hsa-miR-6750-3p, hsa-miR-6750-5p, hsa-miR-6756-5p, hsa-miR-6763-5p, hsa-miR-6766-5p, hsa-miR-6780b-3p, hsa-miR-6785-5p, hsa-miR-6810-5p, hsa-miR-6812-5p, hsa-miR-6813-5p, hsa-miR-6819-5p, hsa-miR-6822-5p, hsa-miR-6825-5p, hsa-miR-6834-5p, hsa-miR-6857-5p, hsa-miR-6859-5p, hsa-miR-6870-5p, hsa-miR-6875-5p,
hsa-miR-6881-5p, hsa-miR-6883-5p, hsa-miR-6886-5p, hsa-miR-6888-3p, hsa-miR-6888-5p, hsa-miR-7111-5p, hsa-miR-7160-5p, hsa-miR-744-3p, hsa-miR-744-5p, hsa-miR-8077, hsa-miR-8080, hsa-miR-92a-2-5p, hsa-miR-93-5p, hsa-miR-9500

microRNA set: histone H3S28 kinase activity (GO:0044022)
